# GOBP_POSITIVE_REGULATION_OF_ERBB_SIGNALING_PATHWAY

Organism: Mus musculus
Source: MSigDB 2026.2.Mm, GO biological process

positive regulation of ERBB signaling pathway

Members (32):
Adam17 Adra2a Afap1l2 Agr2 Agt Antxr1 Ccdc88a Cnot9 Dgkd Esr1 Esr2 Fam83b Fasl Fbxw7 Gper1 Hap1 Hip1 Hip1r Mmp9 Neu3 Pde6g Pde6h Plau Plaur Rala
Ralb Rbpj Rtn4 Shkbp1 Sos1 Spry2 Tgfb1

Exact source: GO:1901186
